GO term: ion binding
Species: Gallus gallus
Database: Gene Ontology annotations
Description: Binding to an ion, a charged atoms or groups of atoms.
Identifier: GO:0043167
Parent terms: is a small molecule binding
Child terms with annotated genes: anion binding (1940); cation binding (1877)
Aspect: molecular function
Further genes annotated only to more specific terms: 3477
Evidence codes: TAS traceable author statement

Genes annotated directly (1):
- Q9PRS8: enables, TAS PMID:15263013
